Organism: Xenopus laevis
Source: Alliance of Genome Resources disease annotations
Evidence codes: IEA electronic annotation

Associated genes (1):
- dclre1c.S (DNA cross-link repair 1C S homeolog): implicated via orthology, IEA based on DCLRE1C (Hsa)

Disease: severe combined immunodeficiency with sensitivity to ionizing radiation
A severe combined immunodeficiency characterized by being T cell-negative, B cell-negative and natural killer cell-positive with sensitivity to ionizing radiation and that has material basis in mutation in the DCLRE1C gene on chromosome 10p13.
Identifier: DOID:0090012
Synonyms: artemis deficiency; Athabaskan severe combined immunodeficiency; RS-SCID; SCIDA; SCID, Athabascan type; SCID, Athabaskan type
Parent terms: is a autosomal recessive disease; is a severe combined immunodeficiency
